Organism: Arabidopsis thaliana
Source: Plant Cistrome DAP-seq (O'Malley et al. 2016) (part 1 of 2)
Assay: DAP-seq on native, methylated leaf genomic DNA
Peaks: 18206
Target rule: peak summit from 1,000 bp upstream to 200 bp downstream of the gene start

Genes with a peak near their start (5858):
AT5G46890, MTM2, APRR4, AT3G43670, DAG1, AT3G15830, AT1G31772, LON3, UGT84A3, AT3G45540, AT4G03160, AT3G61840, AT3G01360, AT5G44690, BZIP49, AT3G16510, AT5G23360, AT59, BUB3.2, OFP3, MEE22, AT4G19450, MAP18, GGPS1, AT1G80850,
SMO1-1, AT1G52860, AT5G17460, AT3G42390, AT3G26782, AT1G27020, AT3G50170, AT1G57777, AT1G13940, PAP10, CHX17, AT1G69360, AT4G15720, UGT85A7, AT2G28671, OFP10, MGT3, AT1G22670, AT1G31990, AT3G06980, TOC1, CYP76C1, AT2G46560, U4.2, PLT1,
AT3G45740, AT4G34920, AT5G22270, AT5G53240, AT1G63480, NIT4, AT2G16880, AT2G46540, PRP40A, AT1G27595, AT1G65810, AT4G38890, AT4G10600, AT2G20010, AT1G30800, GSTU25, AT4G19200, AT1G49475, AT1G12760, IAMT1, AT1G12340, AT1G27240, AT3G10780, LSH9, AT3G24420,
AT4G20362, BRG1, AT2G03470, SOL1, DREB2A, AT1G70150, SWEET8, MAP1C, ML1, UNE15, AT1G10090, ZFP5, AT1G54920, AT3G47543, AT5G53045, AT2G38000, LHCA4, MEF18, BPM6, AT4G20190, AT3G22961, AT5G46950, AGP20, AT3G28715, AT2G11851,
TED6, AT1G27640, AT2G47550, AT1G21530, AT2G26100, DECOY, AT2G44400, PIN1AT, AT2G17525, AT1G13390, ACOS5, AT5G54215, AT1G06700, AT4G26485, AT4G21216, CYP706A7, AT1G22330, TZP, AT1G67400, AT4G17270, AT1G32710, AT4G33820, KNAT4, AT1G11360, AT4G32990,
AT5G02420, AT3G44006, AT3G13000, PIRL8, UBC25, PP2-A11, AT1G66830, MYB45, IRX15, ATMPK8, SCPL9, AT3G10300, EXLB1, CDPMEK, AT5G67411, AT1G52360, AT2G47090, RNR1, AT5G03837, AT1G09640, CRLK2, AT2G25565, AT1G42960, AT3G57500, GL3,
AT3G47590, AT5G52940, AT1G13720, KEA1, XIH, SCRL18, AT1G24110, PTR5, AT1G73200, AT4G17900, AT1G49560, AT2G23690, AT1G19370, SMO2-1, THO1, AT2G37890, ARP8, RTFL16, GolS10, AT3G55795, MYB54, AT4G32920, AT5G52280, AT3G45760, AGY1,
AT5G26680, AT2G46170, PR1, NAC028, UBP20, AT5G55410, AT1G24300, AT2G43535, LEA7, AT3G58110, NADK1, ALDH3F1, AT4G33800, AT5G28550, AT4G37175, AR781, AT1G62610, BETA-TIP, AT5G58420, AT1G52720, AT5G22890, CYP89A9, AT2G32020, AT3G14960, EXPA6,
AT1G70420, AT5G62210, AT5G04780, AT4G11355, AT3G61035, AT2G21520, AT3G28440, ATX1, PCR1, MYB68, COR413-PM1, cpHsc70-2, AT5G26130, AT3G45800, AT3G48210, MT2A, RIP1, AT5G34780, CRK16, AT1G33320, KUOX1, AT5G45430, AT5G42500, AT-HSFB2B, AT3G04540,
FK, FIB, AT5G11840, RSL1, PKL, AT5G53480, YUC8, MAPKKK18, ERF5, MIR159b, AT5G64690, AT3G25060, ORG4, AT5G03204, AT3G60440, AT3G59170, FHL, NAC019, LCR73, AT4G11985, AT5G19100, AT1G11950, NUDT8, PIN6, AT2G43440,
AT5G41680, EHB1, AT3G14760, AT2G02440, AT3G22150, ATC, AT4G11000, OCT2, AT4G34330, AT4G20210, AT4G18080, MIR865, AT4G29980, NHO1, STP6, AT3G01260, FLA10, AT3G55650, AT5G22960, AT2G19780, AT3G26130, ARO3, AT1G51320, AT1G78995, AT5G40800,
AT2G44390, MIR780, SCO1, AT3G10770, AT3G17400, PnsL1, AT2G05410, AT3G53680, DAG2, AT3G23270, GAMMA-TIP, AT1G54217, PATL1, MIR319c, AT4G00895, AT1G02760, MIR414, APRL4, AT3G29034, AT3G11590, AT5G15710, LCR76, CDC6, CYP71B26, AT5G58840,
AT4G29930, BGLU18, DCL4, IPT4, AT2G09990, LOL1, CYP718, AT4G09500, AT3G27870, CBSX3, AT1G28100, LCR46, AT1G49180, CPL1, AT4G16190, AT2G46140, PMT6, AT1G66720, AT3G29152, AT4G03600, AT5G37750, AT4G11590, AT1G55170, ECT4, PHR1,
AT2G11891, SAB, AT2G37520, VLN4, AT4G31280, AT1G62880, MGT9, AT5G23640, AT2G47120, AT5G66558, AT5G46650, AHL19, AT4G27810, BR6OX2, CYP71B25, AT5G28000, AT1G77780, AT1G54640, IQD28, AT1G44940, AT5G39010, ATG18B, AT4G22235, AT1G11925, ATCHX5,
AT2G29970, AT2G27780, GH9B6, SYNC1, IAA5, AT1G28610, AT1G61065, OST1, AT1G29110, AGL62, RBL, AT5G42910, AT2G24700, AT2G38905, WLIM1, CLE6, AT5G25950, AT2G28080, AT3G58690, AT3G01015, AT1G09500, AT1G68260, AT1G61960, AT1G76955, XT1,
IGMT5, RPB5C, AT5G52880, AT4G13100, RGF8, AT3G26760, AT5G61710, AT1G20735, SCPL34, HAM1, AT5G12280, AT4G17860, BAS1, AT3G19560, AT4G11750, AT4G19580, VDAC1, AT5G57210, TUF, AT4G23760, LOH2, GSTU4, AT1G77520, AT5G10800, WRKY31,
AT5G38440, LCR11, MIA40, NAC100, AT5G39460, AT1G31690, AT5G64850, AT3G46610, AT3G12640, AT5G49640, NAKR1, VIP2, AT5G26260, CRR7, LHT2, AT5G06020, AT1G75140, AT4G05460, HVA22E, BLOS2, TPS8, HMT3, AT2G41200, SDIR1, AT1G24420,
CCH, AGP31, AT2G19230, MAKR6, BGLU22, AT1G52680, AT5G24370, AT5G39581, AT1G69825, AT3G15450, AT1G13360, iqd2, C2, AT3G09160, AT5G15120, AT1G61105, QUL2, MYB30, AT2G27775, AT4G17210, MEA, AT2G37200, FTRA1, SWEET13, AT1G73630,
ABCC1, AOS, MOR1, SS4, OFP9, AT1G52050, AT5G41130, MEE14, EXPA5, HSPRO2, AT1G29965, AT2G19410, AT4G28397, AT4G08190, TTL, THA1, MSL9, CHX16, AT3G21371, AT1G47540, AT1G20030, AT4G35510, AT1G24210, AT1G44020, PGPS2,
POP2, MTA, AT2G12400, LPR1, AT3G05600, AGP30, GDPD2, SBE2.1, AT3G55540, AT3G44190, AT1G72110, EDA40, AT3G17520, AT4G26230, AT5G65610, SPS2F, MMD1, MYB99, NEK1, EGY1, Plsp2A, AT3G10185, AT5G18720, TUB2, ECIP1,
AT1G47610, AT1G56620, TEX1, TOM2A, AT1G21810, AT5G42510, ST4A, LCR35, AT5G10695, AT3G04903, AT2G45850, AT5G51390, AT3G59340, AT1G04360, RbcX1, AT1G79529, MKS1, UMAMIT35, AT5G59330, GulLO2, RR24, AT1G55000, ECA4, LOX5, AT4G29630,
AT5G56390, AT4G19550, AT1G44050, scpl48, AT1G15890, AT5G20120, AT1G03070, AT1G15600, BAG6, AT1G54575, CYP71B5, AT2G04090, AT1G12030, AT1G59740, AT4G16680, AT5G63990, RST1, AT2G04440, SCRL10, LARP1c, PUX4, CYP76C6, AT4G01000, AT5G44150, AT1G65483,
AT4G16442, AT5G38344, AT1G63810, bZIP44, AT2G37220, AT4G28840, AT1G28305, AT3G50940, AT2G01913, PRR5, TLP10, AT4G35820, AT1G52615, AT4G10695, AT1G27090, BT4, APL2, AT4G16045, AT5G44705, AT3G56780, AT2G03260, AT3G25270, ABCG16, AT3G23970, AT2G23945,
AT5G09445, AT1G42710, TT4, ATG13, AT2G46230, NBR1, AT1G17450, AT1G21830, LCR19, AT5G14480, AT4G18422, PFA-DSP3, NADP-ME2, AT5G50880, AT4G02340, CYCT1;3, AT5G41430, PHT4;2, emb1220, AT1G69572, AT1G28940, AT3G60286, HIPP21, AT2G40630, NRPA2,
AT3G61180, AT1G45207, AT5G38750, PIRL3, AT1G70820, AT2G05500, KRP6, AT4G08330, PNG1, AT3G19500, EMB1968, AT5G51650, AT3G58960, AT5G14602, AT4G08869, AT1G20060, HOS3-1, OSM34, GER3, SPO11-2, AT5G56365, AT1G18610, AT3G57120, GAE5, RAB7A,
UAP56a, BLH4, EMB2775, MINE1, SUVH7, AT5G61830, AT4G00700, AT1G55260, AT3G04010, AT3G14240, AT5G65305, emb2410, CF9, CYP707A1, PPCK1, AT1G19310, AT2G24755, LCR7, HAI2, ASAT1, AT1G70780, AT2G13510, AT2G15610, AT4G09012, AT1G14260,
RALFL28, GLP4, AT2G14045, ATDOF4.2, AT1G54420, AT4G30690, AT1G26940, AT4G19760, NOGC1, AT2G47870, AT4G14360, AT4G19380, BBX17, MEE55, AT1G01390, PDX2, AT3G62510, GSTU1, SAUL1, AT2G04100, AT1G72080, AT4G30390, UGT84A2, AT4G05170, AT3G08880,
AT5G26270, AT1G72890, AT2G32200, BOP2, AT3G30390, AT1G51350, NUB1, BCAT3, SIZ1, HA1, CDC48C, PIL2, AT4G18501, AT4G39270, AT3G32940, AT2G24550, AT3G04485, MYB96, TDR1, RH1, AT5G38550, AT1G07190, AT3G60961, PTAC17, AT5G16590,
AT4G37445, AT5G22140, AT5G27889, AT5G62865, SDE3, AT2G24950, AT5G51030, ATXRCC1, AT5G63940, AT3G28120, AT1G48100, GSL05, AT2G05350, ACBP2, CYP79C1, AT3G50123, AT4G12220, AT2G41415, AT5G33406, BAM3, AT1G59865, AT5G35540, AT4G28450, AT5G59410, AT2G38390,
AT4G26400, SRF3, AT3G17920, AT5G54067, AT3G01940, RALFL10, CYCA3;1, AT2G42990, RUB1, AT5G05070, PAB5, AT5G12010, AT1G10747, AT1G34270, CYP705A30, MAPKKK15, AT2G40310, MIOX1, AT3G61770, AT3G10460, SPDS3, RPB5D, AT1G21475, eIF4E3, CRK26,
AT4G03410, NF-YC7, AT1G50790, PDK, THI1, AT1G68250, AT5G18460, AT4G22580, AT5G59000, LTP2, AT1G09245, CPSF160, DREB1A, AT3G18410, AT2G37140, AT2G26470, AT3G03400, AT1G08890, SDG21, AGL43, AT2G16580, AT3G59620, AT1G46840, CcdA, AT4G21260,
PDF1.2c, AT3G46960, AT5G06800, AT4G09587, WOL, BIGYIN, AT3G17155, NAS3, AO4, MYB118, AT5G51090, PIP5K9, AT3G30730, AT5G60760, MYB23, AT2G24870, DEG4, AT3G12830, AT3G59570, MYB74, AT1G45230, LRX1, AT1G13190, ERF110, ERF38,
AT1G76480, UAH, ARF17, BETA-OHASE 1, AGL26, CAT6, CYP705A18, AT3G52120, AT2G16190, AT1G75650, AT1G52342, PARC6, AT1G24250, AT4G28920, AT3G60318, CYCJ18, PIRL9, PDC2, AT1G06480, AT5G52810, AT3G46600, AT1G02600, DHS1, AT1G70630, AT1G28870,
AT3G05640, WAKL10, AT5G39980, AT5G25410, AT5G21090, RD21A, AT2G20142, AT1G66820, AT1G68030, AT4G17085, AT1G72070, VDAC3, ILL5, AT4G18520, AT1G17830, AT5G03880, AT2G36950, AT3G59120, MYB94, AT4G01670, ORC3, MYB21, AT3G55410, AT3G28370, AT3G17261,
AT3G51700, AT1G67460, AT1G75800, AT3G17250, NAT7, GSTT3, AT5G27970, AT1G74460, AT2G42350, AT2G46580, AT3G48710, PC1, AT5G62830, AT1G16840, AT1G53635, ACR1, DAW1, PELPK1, CBF1, CRF12, AT2G25320, AT2G40113, AT4G22280, AT1G56612, LCR8,
AT1G68935, AT1G72390, AT5G44390, AT1G45229, AT1G16260, AT5G08510, AT4G28815, ENGase85B, UGT74B1, ERF2, CAT3, AT3G28680, AT2G17845, TBL1, RAV2, RD19, DD46, AT5G62030, AT5G48240, AT3G50040, MSL2, AT4G14230, AT1G06890, AT3G53980, AT4G02733,
AT4G22060, SHR, AT3G14320, MYB115, AT3G62710, PTAC16, AT2G04280, VIN3, AT2G38304, UBC12, MAG2, LEA18, AT4G17940, C/VIF2, AT3G25011, AT5G48900, ANK1, AT4G12930, AT3G29410, AT3G03852, AT5G13600, FKD1, AT4G28180, AT2G22510, AT3G58580,
AT3G28550, AT2G16225, PDF1.3, GALT1, AT1G36150, MGP2, ATHB13, AT2G39020, AT4G39470, AT5G58495, AT4G24975, AT5G08240, TS1, AT5G17500, SUS1, C4H, FAP1, MSRB5, AT3G27906, AT1G06860, AT5G42223, AT3G58676, AT3G15578, RNEE/G, AT1G11160,
AT1G06100, ENODL4, AT4G31290, AOR, AT4G08270, AT3G05500, AT5G52840, AT1G43900, AT5G62576, AT1G19840, AT3G18900, AT2G29800, AT3G13610, UBQ13, AT2G24350, CML23, AT5G47350, CYP96A10, AT5G02430, AT4G36580, CRC, ASG3, AT2G41450, AT1G17285, AT2G27660,
AT4G08310, NAC3, AT2G38150, LCR56, AT5G63230, LCR53, RANGAP2, AT3G12620, PNC2, CIPK7, TBL14, JAZ1, FBH4, AT4G03811, PGL2, AT4G19430, FZR2, RGE1, AT1G10350, AT4G29103, AT4G22820, BSK5, DiT2.2, AT3G07320, MIR858a,
AT3G05080, COBL8, AT3G09510, AT5G20060, AT3G45430, EIR1, AT5G06380, WOX10, UBP13, PHE1, AT3G21810, AT4G37180, AT1G64420, MPK1, AILP1, FIB4, AT5G66710, AT1G02770, DIN10, AXR1, AT1G25240, LSP1, AT3G29785, ILL1, SGT1B,
AT1G69250, WRKY24, CP12-1, AT1G32660, AT5G44840, AT3G42780, AT4G27620, AT5G23830, AT3G54760, AT2G40360, UBC14, DREB19, ZIP4, AT3G26560, GAD2, AT3G61720, AT5G42203, AT3G63380, AT3G28270, SRO5, AT1G49840, AT1G77220, MFP2, TET4, AT1G31530,
AT2G36320, AT2G15860, AT2G26730, AT5G40720, AT2G14290, AT5G39895, CPK19, AT3G48640, ATK3, AT4G26030, MIR169n, AT1G56610, EPR1, AT5G10950, AT4G24480, AT3G08870, AT4G16008, NET4A, SYP71, SD1-29, AAP8, AT3G23260, AT5G01050, AT5G08230, AT3G02930,
AT2G35290, GLTP1, ALPHA DOX2, AT2G24834, ASY1, AT2G29170, LCR72, AT4G24340, HTR12, AT3G48346, AT5G09755, AT3G05220, INT4, BGAL15, TRZ1, AT2G38420, AT4G33467, AT5G09443, AT1G36732, 5-FCL, AT3G47850, AT5G52530, AT5G22780, AT3G49440, PTAC14,
BSK2, ZFP8, AT2G16490, GH9B12, ERMO2, AT3G20930, AT1G72130, PUM24, NAC088, AT5G44770, ACBP6, AT4G11900, AT4G05071, AT2G18540, AT3G07550, CKX4, HAF01, AT1G26797, AT4G12100, OPT3, AT2G43600, AT3G45620, AT1G71000, AT1G70020, AT4G09840,
AT5G13590, AT1G29820, PIFI, AT5G07040, AT1G20240, AT1G29580, AT4G35720, SKIP2, CDC48, BSK11, AT2G37050, AT4G33920, AT4G28650, LCR36, ACS, AT2G22420, AT2G36780, AT5G14730, ABI2, AT5G05180, AT2G20784, AT5G19130, AT5G01140, HVA22G, AT5G49334,
CLV3, AT2G42040, AT5G66567, NTT1, WUS, AT4G29600, AT2G32415, AT3G25410, bHLH121, CML43, AT5G52380, AT1G53100, AT4G20840, AT5G37795, SLK1, EXO70A2, MYB110, PIF7, CYTC6A, AT3G50210, MUS81, AT3G03170, LBD10, HMA2, AT4G22290,
SK9, AT3G50570, PECT1, AT4G09110, AT5G55970, VGD1, AT1G55760, AT5G12270, AT3G45080, AT3G07350, AT5G57040, scpl21, AT4G24070, AT2G34170, CPK31, GH9B17, CYCA1;2, AT1G68680, AT4G27720, AT5G05890, CYC3B, LCR52, AT2G03320, AT3G22910, AT4G18000,
AT5G54750, AT4G31480, TBL32, AT5G57790, AT3G58610, HCF164, AT4G00170, AT5G44220, AT2G26370, AT1G44094, AT5G61910, AT4G18380, AT2G23970, AT4G39404, AT1G53450, AT3G25120, MYB57, FAMT, AT3G07830, GEX1, SARD1, EMB2743, HVA22F, AT3G15251, GP ALPHA 1,
AT2G43445, AT4G23510, SAMC1, MEE49, AT5G43590, AT4G38820, AT3G13120, AT3G46400, AT1G76954, AT4G13790, PGSIP5, PLP3a, AT3G13525, AT1G63880, IQD22, AT3G26860, AT4G00940, AT1G18160, AT3G52941, AT4G19800, AT2G19440, AT2G44290, AT5G16380, AT3G03570, RPA70D,
AT4G40065, AT5G15400, TGA7, NADK2, AT3G44261, AT3G01328, CRY1, AT2G18840, AT1G06470, AT3G10310, AT2G46060, AT2G10970, AT5G16460, NHL25, AT1G28630, PRP2, AT1G09935, CXXS1, ORP2B, AT5G38380, AT3G26590, IM, AT1G78840, AT5G15240, AT3G10120,
AT4G05310, AT2G04750, AT1G49900, AT4G03292, PREP1, MTO2, AT5G55660, BLH5, EMB3111, AT5G47530, UGT80B1, AT3G30845, AT4G19500, AT4G04775, YSL1, AT4G16880, AT1G07700, AT2G22930, AT1G03230, AT4G23610, KNAT6, AT4G29370, XTH30, SK8, CASP1,
AT3G47510, NAC089, AT4G32285, PUP18, AT4G10500, AT1G53110, CRY2, AT1G58055, STP2, bZIP1, AT5G14790, LGT8, CYSB, AT4G10890, ABCA11, MYB119, AT2G27950, AT5G42410, 3xHMG-box2, NTL8, AT3G21380, AT5G42530, GAUT15, AT2G21570, AT1G32650,
OTP82, AT1G74610, EXO70H5, HDA9, AT3G18020, AT4G13040, WR3, SAG20, AT5G49015, nPAP, AT3G21755, AT1G17200, GPAT8, AT3G20590, AT3G06770, GPX6, PRMT11, AT5G45670, MLO1, CYP79B2, ATL15, AT3G18790, ARV2, AT5G28400, AT3G25280,
PUP3, AT1G69818, AT5G04160, GLYI8, AT5G02940, MYB64, RHD3, AT5G50500, AT1G12855, TMT1, AT3G55573, AT2G36220, AT2G20270, AT5G43920, AT2G38630, AT5G58800, AT1G75090, AT2G19146, AT4G29200, ATR, AT1G53180, MIF2, XGD1, AT1G69100, AT3G58730,
PBE1, IMB1, BBX15, AT4G00590, AT5G51180, AT3G45200, MYB29, AT5G66562, AT1G17410, AT3G48745, PYL7, AT1G08530, AT5G10070, IDL4, AT2G39920, AT1G04625, AT4G29990, AT3G62560, AT5G44680, CYP79A4P, AT5G53590, AT2G29620, NRT2.6, MYB3R2, AT1G73750,
AT4G12980, emb2734, RCI3, AT1G78460, AT3G51250, WRKY68, AT4G23110, AT3G55640, ATG2, AT5G42146, AT5G35610, AT3G03440, AT3G10116, AT4G33480, CPK30, AT5G65040, ERD6, RS40, AT3G52710, AT3G27680, AT3G21490, AT3G01270, AT4G19110, AT1G06990, AT4G29110,
AT1G20790, AT5G43420, AT5G01880, AT1G17360, AT1G31335, AT4G08690, AT5G39330, SRF4, FLA17, HVA22C, AT3G54580, AT5G48560, AT3G20610, AT1G26290, SCRL6, AT5G06220, AT4G08035, SCRL12, AT1G70030, BAM4, AT4G25170, AT1G04660, AT3G03272, AT1G34360, XTH29,
AT4G28790, TUA5, AT3G19010, AT1G70810, AT5G59450, SHM7, AT1G52200, AT4G10730, GLN1.3, AT3G11720, AT5G62360, AT5G21080, PP2-B2, Cand3, CYP81F3, AT3G59020, AT2G21340, RBL3, RAP2.2, SUVH1, AT3G31430, AT3G48970, AT1G35150, AT4G24420, AT4G18870,
AT1G34220, AT5G61120, MBF1B, CRF2, AT1G21695, PCFS4, AT1G01073, AT3G43583, KIN2, AT3G28640, APK2A, AT3G16660, CYP71B22, AT5G51770, HPR3, AT1G36940, IPT7, SPL14, LCR4, AT5G51410, DA1, LSU1, LCR62, AT5G50115, AT2G26270,
AT1G66870, AT5G49525, AT4G26385, AT4G00290, AT5G26617, HEMG2, AT5G47060, AT1G24440, SWEET9, AT5G44286, AP19, ARC3, AT4G21620, GH3.4, IAA1, AT5G66950, PBP1, AT3G27320, AT3G16712, AT5G36925, AT3G11850, AT3G57160, AT3G11690, AT5G02950, AT4G10290,
AT1G62070, MMT, AT1G58390, AT1G12080, AT1G65690, AT2G42388, AT1G25988, AT5G07850, AT2G39630, CCD7, AT2G25450, TAF11, AT1G05835, AT4G13970, AT5G59490, AT3G21690, ACC2, AT4G34415, DRIP2, AT3G49340, AT5G42232, IGMT1, AT4G39820, AT5G48420, DSS1(I),
AT2G37420, AT4G32340, TXND9, AT5G53150, AT1G73940, AT5G30520, AT3G17800, Cand1, AT2G27930, ELF4-L4, AT5G08430, AT3G14820, AT1G23700, AT4G39720, AT2G31005, AT1G68730, PLC2, MYBR1, AtRZ-1c, AT3G07025, CDS5, AT3G29635, AT4G13030, AT3G47910, AT1G75810,
CPK21, iqd15, AT2G22802, AT1G77160, AT4G10130, PEX11C, OPT9, AT5G44065, AT1G66300, AT5G28300, AT5G42310, ACA8, AT5G18420, AT3G24080, AT3G04545, RING1B, AT1G61350, AT1G26450, SPDS2, NIC3, SBT1.3, AT2G27430, AT4G32110, OTP51, ABF4,
AT3G49551, POLD4, AT2G02400, AT2G36350, AT4G21950, LCR43, NLP1, AT5G05220, SCRL20, AT5G16567, RFI2, NRT2:1, PRS, AT-HSFA5, VEL2, AT5G47330, YUC10, AT1G09920, PAP6, AT2G42460, AT5G37474, AT2G26360, CYCH;1, FQR1, PRH75,
AT4G09090, AT2G33410, AT4G08406, AT4G36430, RD28, ATG8B, AT2G47010, MDP40, AT4G02170, RHB1A, AT5G38810, AGL93, MYB84, AT5G05820, HB-7, RD22, RCD1, AT2G02750, AT5G25490, AT4G24200, CYCB2;2, AT1G11640, AT3G04650, AT2G06090, LAC12,
SAE2, AT1G60240, XTH28, INT2, PLT2, FBA6, AT4G19160, AT4G20310, BCAT-1, AT3G46910, AT5G37560, AT1G03640, AT2G37480, PAH2, ROC1, AGT3, TCL2, AT1G01490, HSL1, AT3G45245, AT2G34030, AT5G63490, AT4G27652, KCS6, AT3G24460,
AT3G28570, CYP78A5, AT1G19390, DIC3, AT4G11810, GGT4, AT4G22785, AT3G13590, KUP9, CTEXP, GAE4, D6PK, GLR2.2, AT4G23520, SP1L1, PUB26, AT1G17500, AT5G07940, ABCG20, emb1138, PLC4, AT3G11505, AT1G56220, AT5G61610, AT4G13505,
AT5G66675, ARCK1, PAP3, SVR7, AT4G14810, SnRK1.3, PUP1, AT5G64250, CHX21, AT1G10000, CBSX6, AT4G15160, scpl28, AT5G22040, AT1G12960, AT3G26880, AT5G46520, MPK5, AT5G19630, LCR44, AT1G05250, DREB2C, PTB2, AT1G80620, sks7,
EHD2, AT2G17442, AT1G35461, HB5, AT2G15270, AT1G77930, AT4G32800, AT1G52343, RGXT3, PRS3, AT3G55665, AT3G46666, AT5G66053, AT5G48480, AT1G74470, AT5G57150, OEP16-1, AT4G29440, AT5G40275, AT3G27331, AT3G24700, AT3G59750, SAR1B, AT5G65660, AT1G64430,
AT4G00124, AT5G45440, NET1B, AT5G14770, AT3G63006, 4CL2, AT1G12170, AT1G16940, RHD4, IOS1, MIR167d, AT1G53460, AT3G09100, AT2G16220, MT1C, AT1G08032, AT2G15560, ENODL19, APG8A, NSP1, AT4G11190, TADA, AT4G22520, AT2G39790, AT3G47210,
AT2G13363, AT5G14105, AT1G56300, APL, AT3G16560, UBC3, AT5G17190, AT5G18540, AT1G28930, HSC70-1, CLPB2, AT1G65950, FBP, AT5G57890, NRP1, AT5G26360, AT5G54370, AT4G08875, AT1G60060, AT1G03370, AT1G54740, AT1G63105, AT3G02290, FRO4, AT1G51090,
XERO1, AT4G37690, AT4G35837, AT5G21130, AT3G22540, CYP81D5, AT4G26370, AT2G34200, CDL1, AT3G47840, AT2G04700, AT4G30670, AT3G27360, UPP, AT5G49130, AT5G61835, AT1G21680, AT5G48320, AT2G48075, AGL66, RLP42, PDIL5-2, RLP15, AT2G33830, WRKY71,
AT3G62940, AT1G34580, GATL2, NPGR2, AT1G75670, UTR6, AT1G02952, XYLT, BBX12, AT2G17860, SCRL4, AT3G51230, AT2G22080, AT3G60380, AT3G30380, AT4G30380, HEMD, AT5G39110, STZ, AT4G00920, AT2G11522, UNE11, AtPOT1a, AT5G39120, MIOX4,
AGL102, AT4G12750, RCA, ATHAL3B, AT1G09200, AT5G21940, LHCB2.1, AT3G07522, AT2G23067, PRA1.A3, AT1G68490, CH1, MIR169k, AT3G19680, FRA8, AT4G32924, SOT12, AT5G10750, GTR1, CYP705A2, AT1G26720, PRR9, SUC2, UGT73C1, PFA-DSP2,
G6PD5, AT5G52975, AT1G13670, AT1G43667, AT3G21650, AT2G34300, AT1G12938, AT5G39471, AT1G76510, AT3G21140, ARA-2, CID5, VIM5, AT4G18310, CHUP1, AT5G62110, PRA1.B3, AT5G49900, AT3G15900, PS2, AT3G44091, AT1G63380, AT2G04790, AT4G10330, AT5G64590,
AT1G75960, DOF4.5, AT3G56050, PAPP2C, AT2G16050, AT5G16070, BOA, VAMP713, AT3G55580, AT1G26090, RR21, XTH4, AT5G35995, AT2G05510, AT5G19810, AT4G33940, RTFL11, RTFL8, AT3G50640, IQD12, AT1G30473, AT4G37170, HSD3, AT5G43640, EXT12,
AT1G66620, AT5G14360, AT2G30945, AT4G00880, AT1G19900, AT3G62080, RR22, AT2G27460, AT1G62240, AT2G18590, AT5G04170, AT3G18580, AT5G25240, AT1G29180, AT4G18230, AT2G44020, AT5G42825, AT2G33850, AT3G10195, MES9, AT3G13880, SERK5, AT1G60420, AT1G47300, AT5G26990,
ROT3, TUB4, TBL15, AT3G53990, AT5G40810, AT3G19515, AT5G18040, SWEET14, AT5G44020, AT5G28010, AT5G63195, ASIL1, AT1G68500, EX1, DTX35, AT2G18610, AT5G54300, AT5G47435, AT1G58310, DGK3, AT1G24220, AT2G41170, LHB1B1, AT3G22850, APC2,
AT5G38350, SEC6, DREB2B, AT1G05060, AT3G20395, AT1G15015, LCR26, AT1G12180, LDA, AT3G24040, CYCB1;4, AT3G26561, AT1G75920, AT5G08505, MS2, LCR63, AT3G12965, AT2G34123, TCP17, AT5G36260, AT3G01950, SEC1B, CIPK21, ADSS, MYB59,
PMT1, AT1G67390, AT3G15440, AT3G50270, AT1G70120, ABCG31, AT3G01300, AT4G01090, HSFA6B, RPK1, MYB78, AT5G59500, DOF4.3, AT1G49570, SPL10, AT1G66235, GF14 PHI, HVA22A, AT1G04470, VSR2, AtSPO22, AT3G26742, AT3G01230, AT5G22150, AT1G48090,
AT2G36030, PAB3, AT3G28020, AT2G24580, CYP89A6, MIR775, AT2G29880, AT4G22770, FAS2, AT5G46010, CIPK20, FLS4, AT2G19870, AT3G25810, AT2G29430, MYA2, BAG4, AT2G29995, IPT3, GrxC5, AT4G14020, AT4G08263, OTLD1, AT4G15700, AT1G21864,
AT3G21970, RHS17, AT1G63720, RHL2, AT1G22700, AT2G16890, AT4G22470, CYP77A9, AT3G61160, RALFL8, AT5G22670, BG3, CSTF77, AT5G24180, EME1B, AT3G07730, AT4G31450, AT5G02811, CYP722A1, ATHB54, AT5G02615, AT4G15755, AT2G33400, PKp3, AT1G05540,
AT2G13895, RABA1e, AT2G21430, AT5G10760, AT4G30680, OPT2, BGLU8, AT2G45412, AT3G17998, AT3G27210, AT4G25980, AT2G18620, AFO, AT1G76170, CYP71B20, TBL39, RAN1, LCR81, AT5G01440, AT3G12020, AT2G46572, AT1G27550, AT5G51470, AT4G11040, AT1G20691,
AT1G47680, AT4G17215, AT1G79150, ArRABA1h, AAC1, AT2G35250, ABCB28, AT5G11930, emb2386, AT3G21338, FAB1D, AT1G11660, AT1G32030, ERS2, AT2G40745, RAP74, ACD32.1, AT2G04046, MYB43, AT2G27700, PDE337, AT1G12990, AT3G11500, CBL1, AT1G17665,
AT5G08520, PAP12, CRF10, AT2G45730, AT5G14920, AT2G07020, AT5G63190, AT5G36002, GUN5, KU70, AT1G67470, AT2G21580, AT1G75388, AT2G18320, AT5G53030, AT1G19400, AT2G14247, OFP7, AT3G02840, MEE31, AT4G08460, AT2G38550, MLP43, AT3G15720, PTM,
AT3G06070, AGL91, MYB89, AT1G31710, AT3G54750, AT2G30220, AT1G77746, CYP724A1, sks5, AT1G34070, AT1G12190, AT2G40230, MYB6, AT1G15590, AT4G22592, AT3G11825, UGT85A5, AT4G14820, AT3G62499, NHL8, ALDH12A1, RPL15, PORB, AT3G17140, ERD7,
AT1G73602, KT5, AT4G16470, GRXC2, ZCF61, AT1G64150, AT2G42340, AT2G30660, CHR38, FRO1, AT3G24870, RL6, AT3G45480, AT1G13130, AT2G39040, AT2G30720, M10, AT2G01160, BSK10, AT1G19960, AT4G24050, AT3G10200, CYP83B1, AT4G12334, PLA2-ALPHA,
AT3G43722, SUMM2, AT5G26622, ATK4, AT5G44283, AT4G23860, CRK19, AT1G21560, CYP71B11, AT5G11610, AT3G20800, AT3G11800, ATOBGM, AT1G61670, AT3G52800, AT1G12660, AT5G56369, AT2G28590, TPS10, LACS4, HB18, TRANS11, BGAL7, AT1G31670, AT5G18750,
AT2G22905, AT5G12323, PAP7, AT5G01790, AT2G32970, AT2G03380, AT1G36030, NPC1, PAB1, AT2G42920, AT4G34950, AT5G54000, AT2G34480, AT2G22060, ICS2, AT2G42080, AT5G48710, ATI1, AT3G54680, AT3G14172, AT1G57980, AT4G33625, AT3G23620, AT5G14700, AT2G20070,
YUC4, AT3G23760, AT1G02290, RLP5, AT3G11395, CYCD4;2, AT5G39580, MIR857, PDK1, AT3G13580, PP2-A12, AT2G03410, AT1G61080, AT1G47280, AT2G29628, AT3G17225, AT1G28310, FDH, SHI, TLP4, AT2G47440, AT3G50140, PUP11, AT5G65580, SIP2,
ABCG2, AT1G32860, DOF4.7, MIR777, LBD26, NIMIN1, CYP705A12, AT2G18370, AT2G22955, LCR27, AT1G04830, AT5G27890, AT1G61160, AT3G59500, AT1G55950, AT1G52810, AT4G14270, CRK37, AT5G24200, AT5G64400, AT3G22210, MCT1, UBC8, LECRKA4.3, PRR3,
AT5G03110, AT1G62010, ALDH10A9, Tic20-V, PKR2, AT3G43240, AT4G05091, AT2G22145, SHOT1, AT4G20880, AT5G55507, AT2G30032, AT5G07625, AT5G55770, PARP2, AT3G57750, AT1G76440, AT4G28690, ZIP12, FLA20, AT1G75370, AT1G31500, RLP27, AT3G45673, NAC2,
GSTF9, AT3G22160, AT5G46560, AT4G21660, MSRB3, AT3G04640, AT1G12663, F3H, AT3G49770, PUM12, CLE12, RIP4, AT1G71140, CYP97A3, AT4G32230, SUV2, MIR157a, AT2G20465, AT4G10815, ANAC026, AT2G03560, AT1G14686, RABA6b, AT3G22421, AT5G56368,
NAP5, FUM2, AT3G49610, RPN12b, AT3G51265, NAKR2, APT2, AT1G67250, AT3G18720, G3Pp1, PER4, AT4G35170, AT1G15640, SESA1, AT4G10160, TEJ, AT3G49307, EIF3B-2, AT1G13930, RLP25, MUR3, DFL2, AT1G35830, AT1G14430, CYP76C2,
NRPD2B, AT1G45165, AT1G22140, AT2G39540, AT5G12450, CHR34, AT1G32020, AT5G05830, AT5G47430, STO, AT3G44280, PGP10, AT5G41401, TTN7, CSP3, AT5G16430, BCAT-2, AAT1, PLDP1, IQD31, NF-YA10, PAP14, AT5G42840, AT1G71460, AT3G10030,
AT2G28870, CIPK1, AT2G32500, AT2G27260, GLK2, PnsL4, WAK5, AT2G37478, AT3G03730, AT5G35890, WRKY29, AT3G03940, AGL6, GulLO7, AT2G41910, AT1G32600, LAC14, BIM1, AT4G19770, HYL1, AT5G03660, AT3G05940, PME31, AT5G44830, GDU5,
HCF153, AT2G18670, TAS1C, AT4G04190, AT2G23093, CP29, AT4G23340, MAPKKK17, NAC101, AT1G24580, PFK7, AT1G48540, AT3G04550, AT5G35695, AT4G20200, PUM17, BGAL12, CFIM-25, AT1G65481, EXPB4, AT3G28321, AT1G31490, SLT1, AT3G56890, MYBL2,
DEAR2, RPS18C, AT5G37475, AT2G04480, AT1G51910, AT1G72090, HR3, AT3G57100, SNX1, SCPL49, PFK3, MAPKKK9, AT1G46336, AT1G29380, AT2G40130, PTR3, MIR833a, AT3G03000, AT4G01240, AT2G21120, AT1G19620, AT2G47890, ROPGEF6, GAMMA-VPE, AT5G37470,
AT2G38350, AT4G23500, AT5G62240, AT5G27530, AT2G17785, MGE1, AT1G32190, AT1G66320, AST56, AT3G33530, AT5G26731, AT1G58320, CAT1, AT4G38052, MIR169i, DAN1, CRK32, AT4G11930, GPP1, AGL20, AT1G23724, TIL, AT2G39980, AT2G19050, AT1G56385,
EXO70F1, AT5G33330, TLP-3, AT5G51310, AT1G58122, RLP54, AT5G37440, AT3G03560, HCAR, DIS2, ALDH3H1, NAC074, AT2G32110, AT1G26610, ARL1, PDC3, AT1G06790, AT1G56030, KAS III, AT5G44260, AT2G25890, AT1G73610, LBA1, AAE16, AT4G05260,
LAC5, DHNAT2, GSR 1, PME3, H2AXA, IAA32, BHLH100, XYL1, AT1G70650, PD1, AT5G63820, AT5G33421, HAC5, AT1G76940, AT1G76450, AT1G48770, AT4G00300, AT5G51500, AT1G58590, AT5G53490, AT1G71480, AT2G34910, SP1L5, PAB2, MEE18,
AT2G14692, AT3G54290, AT4G13490, AT3G07030, AT3G58060, AT1G11220, AT1G76360, AT1G64850, APS4, AT4G35840, AT3G62160, AT4G10112, AT2G02880, AT3G49520, AT1G19650, AT5G57567, ISU2, AT3G16180, AT2G44140, AGL18, AT1G67330, AT1G48820, RPS2, AT2G46120, AT5G01660,
AT3G54210, AT5G18840, AT1G62863, VRN1, LUL3, TIM44-2, SBH1, RIBA2, ESR1, AT2G25605, BZIP28, AT3G17710, AT1G48010, AT2G04860, TEL2, EMB2745, AT3G17120, AT5G38260, AT2G45685, AT1G57906, AT5G18490, MYC3, AT5G41050, AT3G48440, AT3G61680,
AT1G04684, AT1G47730, CER3, AT4G17100, AT5G56200, UVR8, BIN4, AT5G11325, AT5G22560, AT1G50880, AT5G65380, RPM1, MIR156e, AT3G44710, AT1G78260, AT3G47380, ACI1, AT1G52950, AT4G27700, AT5G65166, ASG1, AT5G14370, AT5G19500, AT3G11860, LCR31,
FRO5, AT1G73325, AT5G57170, AT3G48860, NOXY2, AT4G23730, AT4G05494, AT5G01570, GRIK1, AOP1, AT1G10652, AT5G62330, AT2G03430, AT5G17270, KASI, GSTU7, AT2G26800, AT2G04870, AT5G22930, AT1G64820, AT3G54250, AT5G62280, AT4G16260, AT5G59110, AT5G61590,
AT4G00600, scpl38, AT2G02960, AT5G41590, AT2G40760, LQY1, LSM1A, AT3G24535, AT3G01430, AT3G53740, ZCF125, NAC047, AT5G57340, AT5G09310, AT5G15190, AT3G49350, AT2G20350, AT5G58595, AT5G24650, UMAMIT10, AGD13, ZIP1, AT4G21880, AT5G16040, AT1G56400,
MEE51, AT3G42150, DI21, AT1G14250, ZIP8, PUM18, AT5G62720, AT1G24160, AT1G21670, AT2G43540, GALS3, AT2G04045, MYB114, AT4G16960, AT1G52618, MYB51, SUS4, AT5G46230, LCR57, AT5G37030, AT5G28615, LCR51, EXPA9, MYB105, AT2G40081,
AT4G26660, AT4G18680, AT1G35340, MIR172b, AT5G56240, AT4G28140, GLYI7, AT5G46660, AT5G50170, AT4G37220, AT4G24015, AT4G16750, PIN3, AT5G55132, BG5, AT1G58120, AT5G13920, GolS4, AT3G56030, GGPS4, AT5G27340, AT5G41330, LPR2, AT4G22400, AT1G33760,
AT3G45730, RIN2, AT3G62110, AT3G15740, AT1G27820, AT5G08340, COX10, EXO70H7, AT4G14305, AT5G25000, AT4G21460, SC3, AT4G06676, SRO1, AT5G41460, FAD5, AT3G54570, AT5G16470, AT3G05858, AT2G42760, AT5G35120, AT5G41540, AT5G50361, AT3G08610, AT3G12040,
AT1G53370, AT2G18560, CRF4, AT1G59790, COR314-TM2, AT5G24680, MEE69, AT1G31090, HMGB3, GAD5, AT3G13670, FAH2, AT4G26280, AT1G69090, NPQ6, AT3G17152, VATG3, AT4G05150, AT4G23040, AT5G43755, PUB39, AT1G07705, GT13, GASA5, AT5G50450,
CHX15, AT4G31760, AT5G36100, SEC61 BETA, AT1G76350, AT5G12960, CYP706A6, AT4G39630, NAGS2, AT4G33830, CML37, Tudor1, AT2G24480, AT3G46380, AT3G02630, JAL22, PP2-A3, ARI7, AT1G31550, MAF4, AT3G27329, AT3G51325, AT5G41992, AT1G19170, WIN1,
AT1G52140, AT3G32960, AT1G31040, PHT1;4, AT5G51950, AT5G45120, AT2G24470, PERK8, CCR1, STP14, AT1G70200, AT4G27560, AT1G44180, GPAT6, AT1G53200, ATOZI1, TRM10, MED19A, AT3G23910, LHCB4.2, AT1G52710, PMR6, LBD23, AT5G58400, BRXL1,
AT1G28850, AT2G16710, ATTRX4, AT1G62310, AT3G49980, AT5G56480, AT3G53065, AT3G16850, AT1G51610, AT1G35040, AT4G08530, D27, MIOX5, Prx37, AT4G40070, AT1G67300, CYP78A7, COBL10, AT2G01818, AT1G47786, AT3G23060, UGT78D3, AT3G19360, SUP, SEH1H,
AT5G40600, AGAL1, AT4G12940, LARP6c, HMG1, AT3G06410, FLS1, AT1G15330, AT4G11655, AT5G43150, CYP87A2, AT2G47390, TPX1, AT3G19520, scpl29, AT1G05291, AT5G16730, AT3G03826, AT1G28060, AT5G07030, AT3G01960, PLA2-DELTA, AT1G09170, LEA3, AT2G16005,
AT5G26670, AT5G67488, FER4, AT4G10150, AT3G52790, AT3G22490, AT3G21410, AT1G20070, AT3G61571, CYCT1;2, UBP19, LCR9, PATL2, PCN, AT5G51930, AT5G01215, AT3G56770, AT5G52140, AT4G29240, CAF2, GulLO4, TMN6, AT4G14815, FLS2, CYP81D2,
AT5G28740, AT2G02590, AT1G23205, VLN2, AT2G05294, AT1G68390, AT1G53625, WRKY48, AT5G35405, PSK4, AT4G26965, AT5G16230, AT1G78730, RIC7, AT2G20463, AT2G18070, AT4G12432, AT1G51355, AT5G50345, AT5G15700, AT5G15000, GLIP1, RL1, IPP1, AT3G13820

Regulon: LHY binding targets
Family: MYBrelated
Product: Homeodomain-like superfamily protein
GEO sample: GSM1925527
